Mmb_331, allen brain
Homo sapiens, Human Reference Atlas ASCT+B tables

Located in: hypothalamus
Organ: allen brain
References: Siletti, Kimberly et al. 2022. "Transcriptomic diversity of cell types across the adult human brain." bioRxiv. https://doi.org/10.1101/2022.10.12.511898; https://doi.org/10.1101/2022.10.12.511898

Gene markers (3):
PITX2, RP11-115D10.1, SEMA3C
